Organism: Rattus norvegicus
Source: miEAA, GO Annotations indirect mature

microRNAs (1):
- rno-miR-193b-3p

microRNA set: positive regulation of small intestine smooth muscle contraction (GO:1904349)
